Gene set: scn4a
Organism: Homo sapiens
Source: Harmonizome dataset GeneRIF Biological Term Annotations
Set type: biological term
Association: gene-biological term associations from literature-supported statements describing functions of genes
Measurement: association by literature curation
sodium channel, voltage gated, type IV alpha subunit. Voltage-gated sodium channels are transmembrane glycoprotein complexes composed of a large alpha subunit with 24 transmembrane domains and one or more regulatory beta subunits. They are responsible for the generation and propagation of action potentials in neurons and muscle. This gene encodes one member of the sodium channel alpha subunit gene family. It is expressed in skeletal muscle, and mutations in this gene have been linked to several myotonia and periodic paralysis disorders. [provided by RefSeq, Jul 2008] (NCBI Entrez Gene Database, 6329)

Genes (4):
CACNA1S, G6PC3, CLCN1, SCN4A
